nerve associated fibroblast, trachea
Homo sapiens, Human Reference Atlas ASCT+B tables

Located in: pulmonary nerve plexus
Organ: trachea

Gene markers (3):
EBF2, FBLN1, MFAP5

Protein markers (2):
COL4A1 MFAP5
